Organism: Homo sapiens
Source: Probes & Drugs

Targets (6):
- PPOX (protoporphyrinogen oxidase): biochemical pActivity 5.53
- KMT2A (lysine methyltransferase 2A): biochemical pActivity 4.55
- PPOX1: biochemical pActivity 7.1
- RORC (RAR related orphan receptor C): biochemical pActivity 4.65
- MEN1 (menin 1): biochemical pActivity 4.55
- NR1I2 (nuclear receptor subfamily 1 group I member 2): biochemical pActivity 6.05

Compound: OXADIAZON
